# regulation of Ras protein signal transduction

Organism: Homo sapiens
Source: Gene Ontology annotations
Aspect: biological process
Evidence codes: IBA biological aspect of ancestor; IDA direct assay; IEA electronic annotation; IMP mutant phenotype; ISS sequence or structural similarity; NAS non-traceable author statement

Any process that modulates the frequency, rate or extent of Ras protein signal transduction.

Genes annotated directly (8):
- FLCN (folliculin): involved in, IDA PMID:24081491; IDA PMID:24095279; IDA PMID:31672913; IDA PMID:31704029
- FOXM1 (forkhead box M1): involved in, IMP PMID:19696738
- NUP62 (nucleoporin 62): involved in, NAS PMID:11553620
- RABL3 (RAB, member of RAS oncogene family like 3): involved in, IMP PMID:31406347
- RASGRF1 (Ras protein specific guanine nucleotide releasing factor 1): involved in, ISS; IEA
- SQSTM1 (sequestosome 1): involved in, NAS PMID:8618896
- SYDE1 (synapse defective Rho GTPase activating protein 1): involved in, IBA
- SYDE2 (synapse defective Rho GTPase homolog 2): involved in, IBA

Further genes annotated to more specific terms (42):
- CTBP1 (C-terminal binding protein 1)
- DAB2IP (DAB2 interacting protein)
- EPHB2 (EPH receptor B2)
- EPO (erythropoietin)
- FBP1 (fructose-bisphosphatase 1)
- FGF10 (fibroblast growth factor 10)
- HRAS (HRas proto-oncogene, GTPase)
- IGF1 (insulin like growth factor 1)
- KRAS (KRas proto-oncogene, GTPase)
- LZTR1 (leucine zipper like post translational regulator 1)
- MAPKAP1 (MAPK associated protein 1)
- MFN2 (mitofusin 2)
- MMD2 (monocyte to macrophage differentiation associated 2)
- MRAS (muscle RAS oncogene homolog)
- NGF (nerve growth factor)
- NOTCH1 (notch receptor 1)
- NOTCH2 (notch receptor 2)
- NRAS (NRAS proto-oncogene, GTPase)
- NTRK1 (neurotrophic receptor tyrosine kinase 1)
- PICALM (phosphatidylinositol binding clathrin assembly protein)
- PPP1CA (protein phosphatase 1 catalytic subunit alpha)
- PPP1CB (protein phosphatase 1 catalytic subunit beta)
- PPP1CC (protein phosphatase 1 catalytic subunit gamma)
- PPP2CB (protein phosphatase 2 catalytic subunit beta)
- RASA2 (RAS p21 protein activator 2)
- RASA3 (RAS p21 protein activator 3)
- RASA4 (RAS p21 protein activator 4)
- RASA4B (RAS p21 protein activator 4B)
- RASAL1 (RAS protein activator like 1)
- RASAL3 (RAS protein activator like 3)
- RASGEF1A (RasGEF domain family member 1A)
- RASGRP1 (RAS guanyl releasing protein 1)
- SHOC2 (SHOC2 leucine rich repeat scaffold protein)
- SPRY1 (sprouty RTK signaling antagonist 1)
- SPRY2 (sprouty RTK signaling antagonist 2)
- SPRY3 (sprouty RTK signaling antagonist 3)
- SPRY4 (sprouty RTK signaling antagonist 4)
- STAMBP (STAM binding protein)
- SYNGAP1 (synaptic Ras GTPase activating protein 1)
- TGFB2 (transforming growth factor beta 2)
- WHR1 (winged helix repair factor 1)
- WNT4 (Wnt family member 4)

Identifier: GO:0046578
Parent terms: is a regulation of small GTPase mediated signal transduction
Regulates: regulates Ras protein signal transduction
Child terms with annotated genes: positive regulation of Ras protein signal transduction (21); negative regulation of Ras protein signal transduction (23)
